Organism: Schizosaccharomyces pombe
Source: PomBase single-locus phenotype annotations

Genes whose perturbation gives this phenotype (1):
- pcp1 (gamma tubulin complex linker, pericentrin/kendrin Pcp1): pcp1-AID (fusion_or_chimera, Knockdown, microscopy) PMID:37783794

Phenotype: abolished astral microtubule nucleation during mitosis
A microtubule cytoskeleton organization phenotype observed in the vegetative growth phase of the life cycle in which nucleation of astral microtubules from the spindle pole body does not occur during mitosis.
Identifier: FYPO:0005695
Synonyms: abolished astral microtubule nucleation during mitosis during vegetative growth; abolished astral microtubule nucleation during mitotic nuclear division; astral microtubule nucleation during mitosis abolished
Parent terms: is a abolished cytoplasmic microtubule nucleation
